Disease: Choanal Atresia
Species: Homo sapiens
Database: DisGeNET, all sources
UMLS: C0008297
Class: Congenital Abnormality

Score 0.3 or more (2):
FOXE1 PTDSS1

Score 0.1 to 0.3 (98):
FGF8 FGFR2 EFTUD2 SPINT2 ARVCF BCR BRCA1 BRCA2 COMT CRKL DHCR7 DHODH ERCC4 ERF FANCA FANCC FANCD2 FANCE BPTF FANCB FANCF FANCG FGFR1 FGFR3 GAS1
GLI2 GLI3 GP1BB IGBP1 IRF6 LMNA KMT2A NBN NFIX NODAL POR MAPK1 PTCH1 PTH1R PTPN14 RAD21 RAD51 RAD51C RPL11 RREB1 SHH SIX3 TBX1 TCOF1 CRIPTO
TGIF1 HIRA TWIST1 UFD1 WNT3 XRCC2 ZIC2 USP9X SMC1A CDC45 OFD1 TP63 FOXH1 SMC3 POLR1C SEC24C SEMA3E MED12 ZMPSTE24 MAD2L2 SMCHD1 NIPBL POLR1A TCTN3 DLL1
UBE2T CDON POLR1D MBTPS2 SUFU FANCL RFWD3 SETD5 FANCI CHD7 HDAC8 FAM20C SALL4 ARID1B FANCM ZNF335 PALB2 ITCH BRIP1 ANTXR1 SLX4 DISP1 JMJD1C

Score below 0.1, mostly text-mined (4):
- ALDH1A3 (aldehyde dehydrogenase 1 family member A3)
- TTF2 (transcription termination factor 2)
- TXNL4A (thioredoxin like 4A)
- RDH10 (retinol dehydrogenase 10)
